# ADNP (activity dependent neuroprotector homeobox)

Organism: Homo sapiens
Source: ChEA3 tissue library, lymphatic
Content: genes co-expressed with the factor in samples of this tissue

Co-expressed genes (300):
SCAF8, KDM3B, UBXN7, SETD5, REST, BPTF, ARID1A, POU2F1, ALMS1, PUM2, SUDS3, TRRAP, BAZ1B, PURB, NIPBL, MARF1, ZNF431, STRBP, GSK3B, BRWD3, MTCL2, USP7, SIPA1L3, TOP2B, BHLHE41,
NUP153, DCAF10, ZNF827, RBBP6, PRP4K, DDI2, UBR5, TCF20, TUT4, DCAF16, ZFP62, BOD1L1, SP1, TMEM131, ZSCAN30, ZKSCAN1, CDK13, ZNF528, SMARCC1, NRDE2, ST6GAL1, MTPAP, CHD7, PBRM1, KANSL1,
LARP4B, PRR14L, PPP4R3A, ARID1B, ATP2B1, ANKRD17, TNRC6A, WAPL, USP34, CBX5, YTHDC1, KMT5B, ZNF585B, FCHSD2, CHD6, TAF4, FRK, SCAF11, HNRNPUL1, RCOR1, ASH1L, SFPQ, DDX17, ARFGEF1, CCDC125,
CNTRL, SFT2D2, GABPB2, CEP350, BLOC1S6, CD2AP, TMEM182, SBK1, MED13, CYB5R2, MED1, ZNF585A, SNX30, ZNF510, HP1BP3, MBTD1, MED14, SIN3A, ZNF264, CHD2, SKIL, RBM33, CHST11, TRAK1, TBC1D8B,
TLR6, PWWP2A, LARP1, ZNF93, ZNF587, UTP14C, ZNF107, SMCR8, PRRC2C, UBN2, ZNF737, RSF1, ZNF253, MKRN1, PDS5A, ZMYND8, KDM2B, ZFP91, LRRK1, U2SURP, OSBPL11, RFX3, NPIPB4, RALGPS1, ZNF397,
CTCF, MSL2, PI4KA, VANGL2, MAP3K2, LPAR5, RNF169, SAMD4B, PPP4R3B, ORC4, BAZ2A, BCLAF1, ZC3H11A, PUM1, VIRMA, FAM228B, KDM5A, ESCO1, DDX18, ANKIB1, AVPR1B, MSI2, TLR7, ZNF736, BRD10,
CYBB, IPO8, WIPF2, ZNF623, RHBDD1, MGA, PRPF8, ICE1, DHX36, SMG7, GMEB1, ESRP1, POGZ, RREB1, ZNF708, JADE3, RALGAPB, SGPP2, MCUR1, SMG1, SAMD12, HLA-DOA, PHC3, SMC1A, MARK3,
PCF11, UBP1, KMT2D, DIDO1, TLE3, POM121, ZNF418, LSM14A, ATXN3, RPAP2, NSD1, MARCHF1, PAPOLA, ZNF675, PLXNA3, HNRNPD, DNAJC10, PAX5, ANKHD1-EIF4EBP3, ZBTB5, RBM26, RP11-330H6.5, ZNF594, PRRC2B, PEX26,
NCOA6, TRIM38, SUZ12, CTD-2245F17.3, PDE7A, ZSCAN29, JMJD1C, STK33, ZNF91, CNOT1, CCDC6, CCDC14, SP3, WDR33, VPS13B, GTF2I, RESF1, EPC2, ZNF117, PIK3C2B, SETD2, KPNA5, MS4A1, ADAR, SPG11,
ZBTB24, FBXW7, KIAA1328, ZBTB34, TNRC6B, GRK3, BBX, HLA-DQA1, CARF, ANKRD11, PRRC2A, RUNX1, ZNF395, SIDT1, SERTAD2, PRKCB, TTC3, ATP10B, PPP1R3E, ETV6, GGA2, TMEM45A, ICE2, PIKFYVE, MIPOL1,
ELK4, EP300, BRD4, RP11-126O22.6, ZNF860, RPRD2, ETS1, ACAP2, NCOA1, PPP1R14C, ZNF506, TOPBP1, ZNF507, SON, ERBIN, SCGB2A1, SNRNP200, CXXC5, ZNF12, BANK1, TMED8, RAD21, CRTC1, CDK14, DNMT3A,
SPDYE16, ZNF37BP, KMT2C, HHLA1, ZNF782, MAB21L3, ZNF621, MTCO1P12, HIVEP3, ZNF14, DPY19L3, TAF8, APPL1, ZNF789, OGA, TPM3P9, CASP2, SRRM2, MEX3C, ZNF829, TASOR, CBFA2T3, FGFR2, ZNF37A, CNNM4
